# Scrapie

Organism: Homo sapiens
Source: Harmonizome dataset CTD Gene-Disease Associations
Set type: disease
Association: gene-disease associations by manual literature curation
Measurement: association by literature curation

Genes (14):
SOD1, PRNP, APP, PRKCA, LTF, ACO2, MBP, FGF1, ADM, NOS1, MAPK3, MAPK1, SRC, ITGA3

Link: http://ctdbase.org/detail.go?type=disease&acc=MESH:D012608
